Organism: Mus musculus
Source: miEAA, MNDR mature

microRNAs (1):
mmu-miR-379-5p

microRNA set: Crohn's disease
